# hsa-miR-4759

Organism: Homo sapiens
Source: Harmonizome dataset TargetScan Predicted Nonconserved microRNA Targets
Set type: microRNA
Association: target gene-microRNA associations predicted using nonconserved miRNA seed sequences
Measurement: association by computational motif search

Genes (259):
HAVCR1, ERV3-1, LRRTM4, IP6K3, TMEM86A, DDHD2, SYCP2, NAP1L3, OSBP2, FAM111A, NRF1, SLC6A15, BCL2L13, FLRT3, VIL1, PTCD2, PDSS1, LUZP2, ZNF562, CDC42BPA, RFTN1, UGT2A1, UGT2A2, TIPRL, KRT6A,
C2orf69, PABPC3, AKAP1, TMEFF1, MSANTD3-TMEFF1, RAP1B, EDDM3B, NID1, SHISAL1, ZNF74, GORAB, FYB2, NF1, ZNF441, EIF2AK3, DKC1, LRTOMT, CSTF2T, ADRB2, MCMDC2, TRIM14, CR1, HTR1F, CDH26, GGA1,
EHMT1, ENDOV, TBCCD1, C4orf46, OGFOD1, TRPC1, PPBP, HTR5A, DPH6, VWA5A, USP48, ARMH4, UBXN10, PARP1, PLEKHG7, CFAP36, GPRIN2, ZFP2, GLRA2, SOD2, COLGALT2, CMC1, RGS17, MTCH1, ZNF680,
GPT2, PNPO, KHDRBS2, PRPF18, TMEM214, ALG13, TXLNB, SRP19, FTO, WDR89, CXCL6, PDE3B, CABCOCO1, UNKL, FERMT2, MGST3, GNRHR, ALAS1, TOR1AIP2, TMX2, TMEM229A, PLAUR, CNN3, PTPRC, LAMC2,
SMC3, HDGFL3, C8orf44, C5orf63, CLGN, SLC30A9, PDGFD, TAF9B, ISX, PIGX, KCNT2, PUM2, AMACR, CHD1, ZRANB1, PTCH1, NOVA1, MAP10, CCDC144NL, OCIAD1, NOL8, ENPP1, TMPRSS11BNL, TPD52, DNAAF10,
EPHA5, DCAF11, TMX1, LYRM7, CABP5, PLRG1, ANKRD49, KIR3DL2, ZBTB10, LDHAL6B, GINS2, FGF20, ERI1, MAGEB10, GOT1, ZNF44, PTPRA, IPO11, TTLL3, MID1IP1, ARPC4-TTLL3, ACAD11, CHEK1, HSD17B12, GLRX3,
MACO1, GRM1, IFT70A, OXCT1, NLGN4Y, CNBP, MRPL13, RNF121, RAB9B, LAMA3, A2ML1, CDCP1, ZBTB8A, ZNF514, CDC50B, CC2D2B, RNF149, SPOP, PAPOLB, CD274, EPB41L4B, HDAC9, AKR1B10, SNRPB, ZNF706,
FPR2, TMEM87B, MAPRE3, MAP4K5, HMGN3, ZCCHC2, GATA6, SAG, PNPLA8, ACVR1, RIMS2, ZNF544, LCOR, B3GAT1, TMEM37, HOXA9, ZNF510, FDXACB1, GAB1, SHROOM4, VSIG1, FBXO22, JAKMIP2, SKAP2, ATF7,
NXF1, ZNF264, SLC22A5, PALS1, STX7, PSAT1, NEFL, NUDT12, UBR1, TMEM132E-DT, TP53RK, SPPL3, PEX26, SAMD9, SLC22A1, CCPG1, SELL, CCNB2, TRIQK, PSME3IP1, GNPDA1, ABITRAM, ATOSA, TOM1L1, ZZZ3,
NAP1L2, REEP1, SLC5A6, C9orf72, WDCP, WDR27, A4GNT, LCORL, TBC1D24, TMEM39B, SYT13, REDIC1, CD160, ST3GAL2, RANBP6, LANCL1, DCAF4L2, SMARCA5, CFAP65, PTPN3, RAB2A, ZBTB5, SYTL5, UPF3B, CELF3,
SLC1A3, TULP3, FREM1, HRH4, ALKBH8, TRNT1, DNM1L, ASNS, TSPAN7

Link: http://www.targetscan.org/cgi-bin/targetscan/vert_70/targetscan.cgi?mirg=hsa-miR-4759
